Progressive pseudorheumatoid dysplasia
Homo sapiens, DisGeNET, all sources

UMLS: C0432215
Class: Congenital Abnormality

Score 0.3 or more (1):
CCN6

Score below 0.1, mostly text-mined (62):
- BDNF (brain derived neurotrophic factor)
- SLC6A4 (solute carrier family 6 member 4)
- LMBR1 (limb development membrane protein 1)
- HPD (4-hydroxyphenylpyruvate dioxygenase)
- SHH (sonic hedgehog signaling molecule)
- AGO2 (argonaute RISC catalytic component 2)
- VSX1 (visual system homeobox 1)
- HP1BP3 (heterochromatin protein 1 binding protein 3)
- ESR1 (estrogen receptor 1)
- WNT1 (Wnt family member 1)
- TTC9B (tetratricopeptide repeat domain 9B)
- SERPINA3 (serpin family A member 3)
- ACTG1 (actin gamma 1)
- ACTG2 (actin gamma 2, smooth muscle)
- OPN1SW (opsin 1, short wave sensitive)
- TSPO (translocator protein)
- CDX2 (caudal type homeobox 2)
- CECR (cat eye syndrome chromosome region)
- COL2A1 (collagen type II alpha 1 chain)
- COL10A1 (collagen type X alpha 1 chain)
- COMT (catechol-O-methyltransferase)
- CREB1 (cAMP responsive element binding protein 1)
- CRP (C-reactive protein)
- ESAT (esterase activator)
- ETV4 (ETS variant transcription factor 4)
- ETV5 (ETS variant transcription factor 5)
- GALR1 (galanin receptor 1)
- GLI1 (GLI family zinc finger 1)
- GRIA1 (glutamate ionotropic receptor AMPA type subunit 1)
- NR3C1 (nuclear receptor subfamily 3 group C member 1)
- HNRNPK (heterogeneous nuclear ribonucleoprotein K)
- HSPA5 (heat shock protein family A (Hsp70) member 5)
- IFNG (interferon gamma)
- IGF1 (insulin like growth factor 1)
- LEP (leptin)
- FADS1 (fatty acid desaturase 1)
- NR3C2 (nuclear receptor subfamily 3 group C member 2)
- MMP1 (matrix metallopeptidase 1)
- OXTR (oxytocin receptor)
- CFP (complement factor properdin)
- PIP (prolactin induced protein)
- POMC (proopiomelanocortin)
- PRL (prolactin)
- ZEB1 (zinc finger E-box binding homeobox 1)
- TNF (tumor necrosis factor)
- TPO (thyroid peroxidase)
- GALR2 (galanin receptor 2)
- PER2 (period circadian regulator 2)
- ADIPOQ (adiponectin, C1Q and collagen domain containing)
- FADS2 (fatty acid desaturase 2)
- FHL5 (four and a half LIM domains 5)
- ACOT7 (acyl-CoA thioesterase 7)
- GAL (galanin and GMAP prepropeptide)
- KRT20 (keratin 20)
- SAGE1 (sarcoma antigen 1)
- ATF7IP (activating transcription factor 7 interacting protein)
- ACTBL2 (actin beta like 2)
- COA6 (cytochrome c oxidase assembly factor 6)
- LIAT1 (ligand of ATE1)
- POTEKP (POTE ankyrin domain family member K, pseudogene)
- POTEM (POTE ankyrin domain family member M)
- RN7SL263P (RNA, 7SL, cytoplasmic 263, pseudogene)
